Relations of Homo sapiens SMOC1 in MSigDB transcription factor motif sets, through Pathway Commons

SMOC1 has its expression controlled by AR; CUX1; ESRRA; FOXA1; FOXO4; HNF4A; HOXA4; HOXA5; MEIS1; MYOG; PAX4; POU3F1; PTF1A; REL; RELA; SP1; TCF3; VSX1; ZIC2.